Organism: Homo sapiens
Source: ChEA3 tissue library, skin
Content: genes co-expressed with the factor in samples of this tissue

Co-expressed genes (300):
ZNF506, HNRNPA1P54, RPS6KA5, SLC35E3, ZNF891, SSTR2, KLRD1, PARP15, CHST12, ASB3, PCDHA4, CLN5, TOGARAM2, CYSLTR1, CDKL5, NOPCHAP1, C4orf36, L2HGDH, WDPCP, MCF2L2, KLHL33, RPAP2, EYS, OPHN1, ZBTB8B,
FAM228B, ORC4, ODF2L, MGAT4C, ADAMTSL3, KYNU, CCDC122, HLA-DQA1, KIAA1328, FAM241A, HELB, SHISA9, CFLAR, CNKSR3, PGM5P2, SAG, KCNMB1, CFAP54, CYP3A5, TCAF2, FTO, CA5A, ZNF70, ATP9B, KPNA5,
ZDHHC15, ZBTB25, FRK, ZNF471, INTU, KCNB1, CFAP69, MIPOL1, FGF13, SPATA6L, PEX26, DMAC2L, TPH2, SCAND2P, FAM221A, EFHC1, USP8, ZC3H11D, MBD5, SULT1B1, SFT2D2, ZNF431, KIR3DX1, TCTN1, ZNF37BP,
C12orf76, GALR1, FSIP2, ABCC9, MTRFR, SMAD2, ZNF37A, SLC35A3, STARD9, NEK5, ZNF844, CCDC30, SLC9A4, MYLK3, TTC7B, RP11-153M7.3, RP11-307A17.2, ZNF774, ASTN2, ADAM32, RP11-455G16.1, ATP10B, ZNF445, XKR4, NIBAN3,
MPLKIP, ZNF519, CEP43, HTRA4, LRRC74B, HERC2P8, ZNF527, AC073065.3, ACOT11, NPFFR1, HERC2P5, PIAS2, TMEM182, AGO3, INO80C, LINC02898, ZNF383, VPS13B, TMC2, SZT2, SLC25A16, KCNV1, TMEM212, GSG1, MAPKAPK5,
NUGGC, CCDC144A, GPALPP1, INTS6, AP4S1, ZNF280D, SLC60A2, SLFN12L, NXNL2, NEDD4, RP11-286N22.8, RNF125, XRCC2, HTN1, LRRC57, GLIPR1L2, PGBD4, ZNF268, C5AR2, STARD8, SCART1, ZNF793, C2orf92, OLA1P3, ACBD7,
MTO1, TBC1D8B, MPV17L, NKAP, TRAPPC3L, DDHD1, POTEC, POU5F2, WTIP, EFCAB11, CCDC90B, LDHAL6CP, C4BPB, MDM4, ZNF556, ANKRD36BP2, METTL21A, ACSF3, ZNF397, ZNF264, LRCH3, MORC4, PUS7L, HINFP, TMEM192,
BLOC1S6, ZBTB8A, YAF2, CFAP92, EXOSC6, WDR31, ATXN3, CCDC125, ACSM2B, AP1M1, TPH1, SHPRH, TSLIG3C, UNC13C, C15orf40, RIMS2, ZSCAN30, TFAP4, GTF2IRD2, YIPF4, MAB21L3, ALPK1, SPN, ZNF562, TEX9,
REXO1L1P, ZNF382, EFCAB3, ATP6V0A2, XKR9, GOSR1, FBXO15, SPINK9, ZNF101, CD226, C2orf81, ZC3H8, CHRNA7, SPP2, CTD-2554C21.2, ADH4, RNF115, PPIP5K2, ARHGAP15, ZNF8, CCDC169, REL, LRIG2, ARIH1, RP5-1000K24.2,
GPR137C, CYP46A1, ARID1B, KCNE4, ACSM2A, CRPPA, RPL32P3, EFCAB6, HCAR1, ZNF200, RSRP1, CTCFL, TRIM72, EPB41L4A, TRIM73, HLA-L, CSMD3, ZNF713, CCDC144BP, SCLY, XAF1, PPP5D1P, DELEC1, ZNF333, FAM227A,
ZNF716, CNDP1, FCAR, ACTR3B, ZNF665, RP11-44F14.1, SCAI, ZNF670-ZNF695, GRAMD4P3, TRIM52, ASB4, CNR2, ETFB, OPA3, ZNF587, ZNF554, SLC2A5, RP11-749H20.3, EPPIN, IGSF6, SERPINA10, TFPI, A1BG, PKD1L2, ARHGEF9,
ZNF814, ZFP14, PCDHB1, POLR2J3, TIGD1, OPRD1, WHAMMP2, RILPL1, POLR1HASP, ZNF766, TLCD2, PDE6A, PCSK7, STK31, CACNA1A, METTL2B, AP002962.1, PLCE1, SLC27A5, ZBTB20, BAZ2B, PCDHB9, SOD2, GBP4, RP11-169L17.3

Transcription factor: ZNF26 (zinc finger protein 26)
